PMC3102637-1471-2105-12-99-S2.XLSX-11 Sigpathways In AA P 0 001-Unnamed 44 TEAD1
Homo sapiens, Enrichr library Rummagene transcription factors

Study: PMC3102637
Set type: gene sets mined from supplementary tables of open-access papers
Resource: https://rummagene.com/

Genes (10):
- ADORA3 (adenosine A3 receptor)
- ATP1A2 (ATPase Na+/K+ transporting subunit alpha 2)
- ATP1B2 (ATPase Na+/K+ transporting subunit beta 2)
- FES (FES proto-oncogene, tyrosine kinase)
- FLNC (filamin C)
- GNAL (G protein subunit alpha L)
- GUCY1A2 (guanylate cyclase 1 soluble subunit alpha 2)
- LEF1 (lymphoid enhancer binding factor 1)
- PLA2G1B (phospholipase A2 group IB)
- PPP3R1 (protein phosphatase 3 regulatory subunit B, alpha)
